dentatorubral-pallidoluysian atrophy
Xenopus tropicalis, Alliance of Genome Resources disease annotations

An autosomal dominant cerebellar ataxia that has material basis in expansion of CAG triplet repeats (glutamine) encoding a polyglutamine tract in the atrophin-1 protein.

Identifier: DOID:0060162
Synonyms: ataxia, chorea, seizures, and dementia; DRPLA; Haw River syndrome; HRS; myoclonic epilepsy with choreoathetosis; Naito Oyanagi disease
Parent terms: is a autosomal dominant cerebellar ataxia; is a progressive myoclonus epilepsy
Evidence codes: IEA electronic annotation

Associated genes (2):
- atn1 (atrophin 1): implicated via orthology, IEA based on ATN1 (Hsa), Gug (Dme)
- rere (arginine-glutamic acid dipeptide repeats): implicated via orthology, IEA based on Gug (Dme)
